Set: positive regulation of mitotic cell cycle
Species: Homo sapiens
Database: Harmonizome dataset GO Biological Process Annotations 2015
Description: Any process that activates or increases the rate or extent of progression through the mitotic cell cycle. (Gene Ontology, GO_0045931)
Link: http://amigo.geneontology.org/amigo/term/GO:0045931
Set type: biological process

Genes (108):
ABL1 AIF1 ANKRD17 ANXA1 APEX1 APP ASNS AURKA BECN1 BRCA2 BRD4 BTC CCNB1 CCND1 CD28 CDC25B CDC45 CDC6 CDC7 CDK1 CDK10 CDK4 CUL3 CUL4A CUL4B
CYP1A1 DBF4B DDX3X DLGAP5 DMRT1 DRD3 DUSP3 DYNC1LI1 EDN1 EDN3 EGF EIF4E EIF4EBP1 EPGN EREG ESPL1 FGF10 FGF8 FOXA1 GEN1 HES1 HOXA13 IGF1 IGF1R IGF2
IL1A IL1B INS INSR KCNA5 LRP5 LSM10 LSM11 MAD2L1 MDM2 MEPCE MTBP NANOG NEUROG1 NKX3-1 NSMCE2 NUSAP1 PAFAH1B1 PBX1 PCID2 PDGFB PDGFRB PHIP PHOX2B PKN2
PLCB1 PLK1 PLRG1 PPP1R1C PRKCA PTEN PTPN11 RAB11A RAD51B RAD51C RB1 RCC2 RGCC RPS6KB1 SH2B1 SIN3A SMC5 SPHK1 STAT5A STAT5B TAL1 TGFA TGFB1 TMOD3 TNF
TPR UBE2C UBE2E2 USP2 USP22 VPS4B WNT10B XRCC3
